# GM97 (part 1 of 2)

Organism: Homo sapiens
Source: Harmonizome dataset BioGPS Cell Line Gene Expression Profiles
Set type: cell line
Association: gene-cell line associations by differential expression of gene across cell lines
Measurement: gene expression by microarray

High expression (2005):
ITGAM, KRT35, REG1B, REG1CP, CPLX2, GPR157, FAM204A, SLC66A3, CES1P1, BCL2L10, ZNF493, CRHBP, LRRC3, APOBEC2, CHIT1, MUC7, MTUS2, CHI3L1, TEKT2, SORCS3, MAPK4, CCL11, TNNI3K, SPATA6, CD5L,
CTNNA3, GP5, SLC13A4, RFX3, PSD, TP53AIP1, KEL, OR3A1, MC5R, ACKR1, RBM12B-AS1, SLITRK3, ID2B, KCNH1, ADAM29, LINC00588, PPP1R12B, ANGPTL7, LAG3, GNB3, ZNF407, MAGEC3, CORIN, MGC4859, KLRA1P,
CD226, HTR7P1, PRG2, CD36, GRM1, NABP1, LOC100131510, PCDHGA11, ZNF345, TMEM143, ATP8B4, ZBTB33, LATS1, TGFBR1, ZNF614, B3GALT1, KCNMB1, SLC20A2, TNFSF11, SIGLEC9, TTN, KCNJ1, SPICE1, TRPC4, PRO2964,
LINC01558, AGMAT, ADGRE3, MS4A4A, ADAMTS9, FGD2, IFNA8, IFNA2, COL19A1, TAS2R3, SYCP1, SNRPN, DNAI1, PCDHA5, MTNR1A, SVEP1, MAGEB4, CATSPERG, ZIC4, S1PR5, HAPLN1, KLRF1, S100G, ABCB11, MS4A5,
CYP4F8, ADRB3, POM121L2, FMO6P, TREML2, CCDC93, GSN-AS1, LCE2B, DDX6, DKFZP434C153, VENTXP1, PTGDR, NMBR, TSGA10, USH2A, KCNV2, GRK4, ZNF682, KANSL1L, FXYD7, SYCE1L, TBC1D22B, PCDHA6, PRM2, MYH13,
TLR7, LTC4S, DELEC1, SELENOP, ZNF132, FOXD2, AVP, SCN7A, INE1, CYP7A1, GDNF, ESRRB, ADCYAP1, MYF5, OR2C1, MYT1, DEFB4A, FLJ13224, PCDH8, MACF1, POU2F3, RAB9BP1, ATP12A, PPIAL4A, PAX6,
CHRNB3, LOC100130331, HLA-DRB4, PCDHB1, TPH1, KCND2, ZNF432, SSX7, FBXW2, DYM, KLHL41, PYGO1, DUSP21, SCGB1A1, CATR1, CCL1, C9, RERGL, RAB8B, H4C6, CADPS, PTH, BTN2A2, DPPA4, PPBPP2,
RETN, ALOX12B, GPR25, FAM124B, OR7E87P, CDC73, CKAP2, IL3, EOGT, TTTY14, PRG4, SLC10A2, DNAI7, UFM1, CFAP44, VPS53, KCNJ10, CRACDL, DOCK5, STK38, UBE2B, RPS2P45, P2RY1, GNLY, TTTY2,
NANS, ARHGEF10, FKBP1A, CCNH, GRIP1, SYNGR4, GON4L, IMPG1, BPESC1, ZFP37, CALML5, SERPINI2, PDC, FBXO4, MORF4L2, MTMR10, ADAMTS20, ATP6AP2, TIMM17A, CHAT, FOXL1, TBC1D2, SMC5, TMF1, LRP1B,
TRPC5, HCN4, SLC17A6, KDM4D, OXTR, BMP3, DGCR6L, MLNR, CCDC144A, UBAP2L, CRYBA2, GALR1, NAIP, NOS2, DPYS, CLEC4A, IL2, OR10H2, GUCY2F, KRT84, MSN, LGI1, PEX5L, NOTCH2NLA, KRT38,
DSG1, CRYBG3, SHANK1, SEMG1, HESX1, ZNF157, CCL17, GSTT4, KCNK7, MYO1E, SPIDR, LRRC19, DIXDC1, TUBA8, FAM224A, LIPF, MROH7, MAVS, ATXN7L1, P2RY14, MPIG6B, CLCF1, THAP9, POSTN, TIMM10B,
ATXN3L, LILRA1, FCAR, DKK4, TRIM10, CEACAM7, ZNF778, OR1A1, CRYBB3, GSC2, MMP20, SKI, LAMB4, REG1A, SLC35F5, SLC25A31, SCN1A, PNLIP, SI, SFRP1, PRDM9, SEC14L4, CLEC4E, CDH13, OSM,
NPHS1, POM121L9P, ERMAP, UGT2B17, EMX2, SERPINB13, SLC13A1, SLC38A12, ZNF362, MORC1, FEZF2, GRIA3, ZNF674, SLC24A2, PPEF2, CHRM2, PPY, PF4V1, HTN3, KLHL29, GTPBP10, LPA, PITX3, MAFB, OR52A1,
LRTM1, CYP4A22, ABCA6, CDR1, LUZP2, OXT, GNRH1, NEB, PDE4DIP, ELOA2, SLC5A12, ARSB, MYOM1, SHCBP1L, OLFM4, UCP3, REPS1, IGKV1-5, TNFSF14, KCNB2, IPCEF1, BTC, PPBP, PWAR5, SCG5,
MYO3A, PDE6C, KLRC4, CYP11B1, ABCC8, ZNF780B, TAS2R9, POMC, PRRG3, MCF2L2, SLAMF8, LOC1720, CCDC102B, LAMA1, TFF2, PKD2L2, PLN, MYH8, PCDHGA9, BTBD18, MSTN, MRPL52, ITGA1, CEP41, KCNA3,
SMIM14, GCK, TYROBP, NGFR, GRP, RIMS1, CLCA3P, PBOV1, ZNF155, IL17A, NPY2R, TNNI2, LOC57399, CAMK4, PACS1, KLHL3, APOBR, TTBK2, TRPM1, CALY, PTGDR2, RAD21L1, IL1RAPL2, CCDC40, GABRQ,
AKAP6, PTCH2, ADAM2, ST18, PLA2R1, PMS2P4, B3GALT5, NPC1L1, B3GALT2, CDH9, LEP, ANKRD34C, ZNF80, SOX14, PLSCR2, GABRA3, IMPG2, PIGC, HPSE2, ADAM3A, IFNA6, S1PR2, HS3ST3B1, AP5S1, SP4,
TRDN, RSU1, SLC26A3, NRG2, CACNA1G, CDKL5, BRD7P3, OR7C2, SKIL, SNAPC3, NEUROD6, UCP1, TAS2R8, MYCT1, RIC3, HNRNPH2, RARS2, EFHC2, TAF13, BPY2, BCL2L14, LRIT1, DDX4, IGKV1D-8, TLL2,
AGO4, ARPC5, RYR3, IL17B, PDLIM5, HOXB8, KLRB1, MYF6, AVPR2, DLGAP1, ADH1B, CFAP70, DRD2, ASPN, PLXDC1, RTF2, TXK, ATP10D, FSCN2, MTM1, DENND4C, TMOD2, SLC25A32, CTAGE1, HES2,
CSRP1, GPR20, PXMP4, MYH7B, PRMT8, TIE1, DSN1, TSSK1B, AQP4, IRAK3, PGR, MYH1, RALGPS2, MMP28, GABRR1, FAM182B, ATG3, DKKL1, ADGRV1, TRDV3, CDR2, AURKA, EFNA2, AMHR2, ACTA2,
DPEP2, PRMT2, ENDOU, NSUN7, GRM3, KIF25-AS1, RNF32, DDI2, FBN1, NOL10, SEC22B, GNAT2, ZNF135, GPX5, OMP, PRKD1, USP53, FBXO40, GPR132, CPS1-IT1, ADH5, GCG, SDHC, EPYC, HTN1,
HMHB1, POPDC2, LPAR4, SEMA3F, ITGB1, NDUFAF5, IL4, CNGA3, PCDHGA8, PRKG1, IFNA5, TEF, HOXD12, TP73, MGAT4C, KIAA0087, NBPF10, FPR2, USP27X, RPE65, PSMF1, RHCG, GNAT3, APOBEC3A, TCF21,
BBOX1, MTRF1L, CASQ1, TNR, CLTA, LYVE1, TMSB15B, AFM, VPS26C, CSN1S1, C1orf105, VEGFD, UTP25, TRPC7, HIGD1B, XCL1, PYY, ATP1B4, NEAT1, OR7E24, ZBTB3, LTF, ITGAV, ZFP2, VWA7,
PAX4, IFNA1, DMC1, PRKCG, FGL2, SUB1, SLC26A1, GHRHR, NGB, FLJ11710, SNN, CFAP46, ATRNL1, STK3, CPEB3, DIAPH2, CCL24, CCL19, SLC30A4, NEUROG2, BRINP3, MOG, IL12A, HRG, KERA,
KCNV1, VIP, FBXO22, ZPBP, TNS1, ZNF41, ITGA8, GBX1, PLAC4, ZNF750, TTC21B, CSRNP3, CD248, HHLA2, CYP2C18, SYN3, AZGP1P1, CCL21, ITGBL1, EDIL3, WNT2B, PTGDS, H3C1, NEUROD2, TCP11,
ACTL7B, PTGER1, NKG7, LBP, FN3K, GJB4, SERPINA10, HPR, IL7R, FRK, SLC22A1, FMO2, MGAM, MYH3, CEP162, GNGT1, IL18R1, CXCL11, ANO3, LRP5L, DLG2, KRT9, IL26, PLA2G2F, UGT2A3,
ACE2, ZNF749, P2RY10, IL33, NCAM2, CBLIF, ANKRD7, RP2, CACNA1C, ZNF214, PLA2G2A, TTC22, SENP7, KLK5, ELK4, CLCN1, SPINT3, CCR2, MYLK3, RAPSN, CD163, KCNA5, KLK15, LILRP2, UMOD,
PXDC1, SULT1E1, RYR2, GPR171, ETV3, NEK7, MMP26, KRT36, PPIEL, ACTG2, SMARCA2, ADGRB3, KRT1, MUC16, KIF24, SLC5A4, BMP2K, TMX4, NRXN1, ACTN2, TNFSF8, XYLB, UROD, SIRPG, ERN1,
SLC6A1, MYL3, SLC52A1, MICOS10P1, PPY2P, SCNN1D, LRCH1, DROSHA, MROH9, SUN1, ZNF695, LGALS13, DPM1, CST8, F13B, SCN8A, CSHL1, KRTAP1-3, BMP8B, TESMIN, GPR3, RAB11FIP3, SLC5A1, IL18BP, GDF10,
FSCN3, PRKCE, MTMR6, ANGPTL3, VNN1, KIR3DL1, TTYH1, UPB1, INSL3, ZNF81, CFAP45, C22orf31, CLEC1A, TMEM209, BLTP3B, PROZ, ANKRD40CL, IFNG, FCF1, WDR1, LECT2, YTHDC1, SCRT1, TPO, CCR9,
ASCL2, SOX30, ADAMTS8, EEA1, TRAPPC11, LCOR, ATP2B3, CITED2, OSBPL2, FAM215A, TRBV10-2, ZMYM5, CSF3R, ESR2, DNAJC28, NPHP1, GOLGA6A, IL18RAP, SUV39H2, PANK2, MAG, ZNF287, TXLNGY, FXYD1, OGFRL1,
SELE, MYL7, ZBBX, ZNF23, RFPL1, CFHR5, RBM3, STMN4, MON2, CCR5, ACTN3, GALNT8, MYLK, ELOC, SUCLG2, FETUB, NKX3-2, HK3, H4C7, SPAG11B, XCR1, ZC3H7B, ACBD3, LILRA5, LOC441204,
EPHX3, PRPF6, TACR3, CSH1, PTPRA, PSPN, HTR2C, CCL13, EBF2, DOCK9, YOD1, CAPN6, LIN7C, PAK5, FOXE3, NTN1, CDC14A, MGC12488, NPC1, GRAMD1C, SKP1, IGFBP5, NUDT7, DLGAP2, TDRD1,
PCDHB8, MPO, GPR31, FUT9, SNTG2, PDE12, CD207, ARL6IP1, LINC02249, RGP1, OMD, MBTD1, SPATA31C2, KNL1, ZNF442, HYAL4, LINC00115, CPA1, CDY1, CHM, AGBL3, EXOSC1, SLC38A4, ROS1, MNDA,
RGS4, RGS7, CWH43, SCARF1, TAC3, TLL1, ACOXL, KRT5, FZD8, MMP1, GUCA2B, IL37, SERPINC1, MYOZ2, CHRDL1, NPR3, KLKB1, HEXA-AS1, TRAT1, TNIP3, IGLV3-19, GRIA1, FAM131B, PDZD2, LRRTM4,
CD4, GJA3, ST8SIA3, LINC00260, AKR1D1, GZMA, FAP, CCR4, SLC10A1, KL, RAG1, OR1F2P, TGFB2, H2BC11, ICAM4, ADAM7, PRSS1, ZNF460, MBL2, CRISP1, PLSCR4, CTAGE11P, SLCO1C1, CYP3A7, DNASE2B,
GLRA3, UTY, ANKH, SRD5A3, ANGPT2, H2AC8, NOX4, MMP10, DDX3Y, SUZ12P1, VGLL3, WDR33, GTF2A1, RRH, PLIN1, CD3G, PAPSS2, GSTA3, DUOX1, UGT2B4, MAP3K8, MAGEB1, SH3BP2, BNIP2, CSTF1,
SLC6A14, APOL5, CAPN11, SMR3B, GIMAP6, SLC17A4, MSH4, B2M, KLF7, PATJ, FGF17, ALOXE3, LAMA4, EPPIN, SGCB, MYO7B, SOX1, CLUL1, CYP2C8, MSANTD2, CRNN, AHSG, TRAPPC3, IGLV2-23, CRNKL1,
ZNF208, CR1, CFP, CBR1, SV2C, CLCNKB, ABCD2, GAGE1, ARMCX4, REG3A, CYP7B1, PDIA3, BCL10, BRINP2, SEMG2, CFAP43, MXD1, TNP1, RAB28, SHH, ZNF573, TM4SF20, BRWD1, ZNF506, RETREG2,
TSHR, RBM22, NSFL1C, RAD51B, TEP1, SYNJ1, DYNLRB1, FSHR, ASTN1, CETP, BLZF1, SLC26A4, MYH6, WNT11, LMX1B, BRS3, THBS1, LAP3, PTH2R, SEMA3D, RAB22A, MEGF9, POU4F2, COXFA4L2, OR7C1,
ASMT, HPCA, SLC17A1, AMPD1, DGKE, PPP3CC, ZNF701, GUCY1A2, SPTLC1, CROCCP3, GRAP, NEURL1, MSH3, CEP135, OR7E19P, SLCO4C1, CHMP3, SCN11A, MMP12, SSUH2, ADRB1, HOXD3, RNF6, VCL, IGF2-AS,
TNMD, HSPA2, SYNPO2L, SOX18, OR1A2, ANGPTL2, ZNF549, DKK2, MINAR1, ATF7, WDR46, NOP14-AS1, CHRNE, DCAKD, FAM135A, CPNE6, ART3, RABGAP1, F3, DMP1, EMCN, BFSP2, ZNF134, TCEAL9, VAMP3,
SCGB1D1, SLC17A3, TSPAN2, LOC100127972, RAPGEF4, TRPC6, LILRB2, LRP12, ADORA3, DCHS2, MYL12A, GARNL3, GBP1, LINC00472, IQCH, CEACAM8, EPB41, VEZT, HTR1E, ATXN8OS, TRMT44, ZBTB44, ZNF814, GLRA1, PLS3,
NTN3, CFAP68, CDKL2, TRPC3, KIR2DL3, HLA-DQB2, CYP11A1, GPC5, H1-5, CFHR4, FGF23, H3C7, GP6, CAMK2A, MAST1, ITGB1BP2, HNRNPD, GABRG2, ALDH8A1, CCDC198, CARF, LMO7, PTTG2, CLCA2, MAP3K7CL,
COL4A4, KIAA0408, CALCR, KIF26B, PLA2G5, NAT8, AOAH, TG, MAP3K19, RUNX1-IT1, SULF1, CCDC7, MMP3, NXF3, NTNG1, ZPR1P1, DDX51, SLC39A2, LMO2, FGL1, KLRC3, FCER2, PRR16, RASAL2, NDN,
NFASC, IL36R, SLC6A16, MATN3, ACSM5, ACP3, PAEP, ELF5, OR1F1, GYPA, ZNF471, PIK3CG, RND1, SRGAP3, PIK3R5, PIWIL1, RGS13, SAMSN1, HPD, CPN2, RGS9, DPEP3, DBF4B, NIPAL2, MDM4,
PJA2, MYOZ1, RND3, PYGM, CASP3, MARCHF1, H1-1, ATXN3, ANKRD36BP2, HYDIN, TEX41, AFF3, XRCC3, PTGER4, MYO16, ESRRG, OAZ3, SLC22A4, GAD2, SLC7A10, IL12B, MLLT1, ART4, ADGRD2, ITIH1,
NOD2, YIPF5, PDX1, AQP8, KCNJ9, SLC25A21, LHCGR, SPATA1, PRNP, PPARA, CRYAB, ZNF613, RAG2, NMRK2, SLC30A3, MIA2, SSX5, UTP14A, CDHR2, AGXT, ZFP64, NPPC, ASB4, MKRN3, CD82,
RXFP3, CLDN11, BRDT, ASH2L, FCN2, RLN1, TMPRSS11E, SLC18A2, FCGR1A, RAB8A, TRPM3, ZC2HC1C, PPARD, SCN3B, ADAM18, PKDREJ, TDRD12, KRTAP2-4, ARMCX1, ALOX15, PLEKHH3, PIK3R4, ANXA13, CLEC5A, HSD3B1,
GOLGA7, FAR2, LAMC1, ADRA1B, TAS2R14, CD1E, CENPI, CERNA1, SPI1, FLI1, CEACAM21, MYRIP, SERPINB4, PZP, EGF, SLC6A7, LILRA3, SP3P, USP29, CRYBA1, SGK2, RAB23, ITM2B, NDUFS4, IQGAP1,
PLEKHS1, PHLPP1, CBR3, FAM32A, GNRHR, TCL1A, CRTAP, RIOK3, IFNW1, DEK, BMP10, DNMT3A, APOC3, LOC284244, DBT, AOC3, IFT140, PMCHL1, CLDN8, TULP2, CLDN14, TEX14, TUBGCP5, EPCIP, DOC2A,
DDRGK1, NR5A2, ELANE, AP3B2, POU1F1, SPON1, FUS, RCAN3, ITIH3, ZNF770, ZNF813, SLCO5A1, C11orf21, FAM13B, APOF, KIF17, AVPR1A, MBD2, CLIC4, IL10RA, TAF7L, KCND3, C5orf22, SCG3, CALD1,
MGC2889, KANK3, ACADL, FAM13C, PER3, NRAP, SOX21, NDUFB7, ZNF280D, CRISP3, ZNF234, ARSJ, TBXT, LPAL2, SLC24A3, RAB40A, ZNF671, LRRC2, CYP2F1, DNAJC8, KIF13A, SCAMP1, RBMY2FP, OSER1, NOS3,
PBRM1, DRC8, FASLG, USP24, RAVER2, NLGN4Y, POU3F3, ASGR1, LRP2, CTRL, RAB4A, GRM7, ARL14, MUM1, TMEM144, GPR18, KRT76, EDAR, MGP, IFT70A, NPY1R, PCP4, CXCR5, AQP6, CALCRL,
APOB, MMP13, CLEC2D, TDO2, ZAP70, RUNDC3A, GABBR2, IL22RA1, CD1D, ESM1, CMAHP, C6, BGN, SLC34A2, PCK1, TMPRSS11D, EPB41L5, SYN1, RRBP1, SPIB, KCNK12, COL2A1, MUSK, ETNPPL, MSMB,
PON1, SLC22A8, TAF2, CT55, PHF20, ATOH1, SCIN, LORICRIN, LRRC75B, MIR622, ELP3, EPB41L1, ZNF484, GPC4, PARVA, CLTC, GNG13, ABCA12, TSNAXIP1, WDR44, PTPN1, HLA-DOB, CDHR1, ADAMTSL2, DYNC2I1,
MYH4, PPEF1, VSIG4, MAGEL2, ACTL7A, CUX2, MORF4L1, RPL39, GRIN2B, GAS1, ARAF, NDUFAF7, LRP2BP, NCF1C, MYEF2, PURG, MYL9, PGM5, MAP3K13, TAS2R7, TKTL1, USP25, PFDN4, IL5RA, SETD4,
CXCR6, KCNJ3, F13A1, FCN1, LTN1, ZBP1, POLR1HASP, FMO3, NMT2, MLC1, SLC16A10, GFAP, COX7A1, SLC12A1, TLR8, HTR1A, CCDC82, CACNG3, GRM8, PGRMC2, TAGLN, KLRD1, EDDM3A, KIF20A, TRIM5,
SPATA31F2P, MYOT, SLC22A3, FGA, LDHAL6B, SLC17A2, PDYN, C8orf44, SLC9A2, ZNF254, SMAD5-AS1, SERPINA7, JAK3, SAG, RHOBTB1, CCDC85C, SBSPON, IFT22, PRR34, ATP9A, FHL1, MUC4, PGAM2, RAB32, SLC2A2,
TFDP3, PSD3, LILRB4, DPT, VGLL1, IFNB1, BAIAP2L2, UTF1, KCNA10, TDRKH, CNN3, CCL7, GRIK1, GNA12, ATP4A, NTRK2, RNF125, CUZD1, DOK5, KCTD9, CCDC121, NR2E3, PDE11A, WNT2, MEOX1,
UAP1L1, TRGV5, PHF14, PPP4R2, CRP, TASL, GCKR, GDF5, ENPEP, CRISP2, G0S2, TP53I11, CCN6, KCNJ12, ACTR3, FGF8, NUCKS1, DSTN, N4BP2L2-IT2, ZXDB, TLR1, SLC6A5, RHBDL1, CAMSAP2, DCAF1,
MORC3, NAALAD2, FCER1A, CHD2, ERICH1, RPGR, VPS35L, CAPN2, PRB4, COL8A2, IKZF4, C8B, S100A8, GPR52, ADAMTSL4, ADAM22, NID2, IGLL1, ZNF75D, NR2E1, SLC8A2, CNN1, CLEC3B, SPARCL1, RAB36,
SPRR2B, SERPIND1, WSCD2, CYP26A1, RET, TAC1, RNASE2, ERC2, JCHAIN, DZANK1, SERPINB3, RFX1, CLEC4M, NR0B2, ALB, POTEKP, CEMP1, HBBP1, PLA2G7, PPP1R3A, SLC19A3, SLC6A2, CCDC88C, SEC63, FMO1,
INSIG2, BAGE, E2F2, NOX3, CUL4B, KIR3DS1, IER5, HTR7, ODAM, TLR6, HLF, ATP2A1, INVS, PSG1, CKM, OPCML, ACSL6, CCR6, TMA16, MAP9, ARFIP1, CMA1, ACSBG1, FMO5, ELAC1,
SPIN1, ZFR2, ZBTB18, NEDD4L, TMEM254, FCGR1BP, H2BC13, FFAR2, SHCBP1, ALDOB, RPL7, BCL2, ZIC3, MAB21L2, MYT1L, KRT37, SLC22A6, FRS2, TUBGCP3, MS4A3, STAU2, BTBD1, PCDHB17P, LAMTOR5, PRKAA1,
CPA3, ALPK3, CDC23, HEY2, SLC19A4P, DNAAF8, GPRIN2, STAMBPL1, KCNK15, MICA, DTWD1, SCN1B, ACTR2, PHF3, PSMA7, TUBB6, DNM3, NOL4, ZNF225, ATP8B1, RCOR3, NPVF, TF, LOC100127886, ENTPD3,
PVT1, MASP2, SPOCK3, NUDT2, RTL8C, LUC7L, KRT32, GOLGA4, GAS6, LILRB1, LAMP1, RNLS, SUMO3, CCN4, CTSB, SLC30A5, ASMTL-AS1, CLSPN, SULT1C2, TAS2R4, GZMB, ULBP1, SERHL2, ZSWIM1, ENPP2,
LAMP5, RSPH14, VSX1, CA10, CCNK, ARMCX6, GUK1, CENPF, LILRB3, KANK1, KIAA0319, CYB561D2, ZNF528, KIAA1654, KIF16B, STEEP1, ZNF334, PLCG1, CCK, EXO5, PKNOX1, JPH3, PADI4, MATN1, DNAJC24,
CYLC2, ANKRD1, SYNM, CELA2A, MAPRE1, CCND1, TRPV5, SIX6, SH2D1A, FRY, RSAD2, ADGRL4, PSG4, IL13, EDNRA, SGCG, PCBP3, BLNK, RYR1, CYP4F11, LOX, ACSM3, CD72, KRT81, CD28,
CNMD, CALML3, SEMA3E, BANK1, LPL, EPN3, EPHA7, INSM1, TMEM176B, OR7A10, YY1AP1, GABRA2, TNNC2, CHSY1, UNC5C, CXXC4, SNX2, DDX60, NHLH1, JMJD1C, ADSS2, UBL4A, OLIG2, PLEKHM1, CNTN5,
TBX4, VNN2, ZNF217, MPZ, TMCO1, TMEM74B, SLC4A10, CFTR, KRT20, GLYAT, COL10A1, GRTP1, DIO3, NME8, TRMO, ST8SIA2, RASA2, INSRR, PAX3, PDE5A, ARHGEF26, G6PC2, CD48, SCML2, CEP295,
SLC6A3, CTNNA1, DAZL, TIMM50, GUCY2D, FBP2, FAT2, LMOD1, TP53TG5, HP1BP3, CSN3, PAOX, ABHD2, RPS2, AGTR2, FBXW12, IKZF2, FLT1, CACNG2, ABCB4, ZNF512B, MBNL3, POFUT1, MYBPH, TCP10L3,
MANEA, ADCY10, ZNF250, TREX2, SLCO3A1, WHRN, GRAMD2B, RBBP5, MTMR7, SLC7A4, DIP2A, CBLC, MEG3, ABHD5, CADM4, KCNJ13, GNRH2, CMKLR2, KBTBD4, ZNF669, ZNF137P, ZNF667, CD300A, UBE2K, VILL,
AAMDC, IL2RA, IGKV4-1, DKK3, TPD52L2, LOC730101, SPACA9, MED4, RPL23AP53, BDNF, MARCHF7, F2RL2, DENND5B, DCTN4, HSPB2, BCAR3, OGA, GIT2, RBM39, KCTD3, MYL6, H2BC17, ATP6V0A4, C5orf15, DGCR11,
POMT1, DES, TCEAL4, SDC1, H2AJ, ATP6V0E1, CAMP, HAUS3, ARMCX3, SLAMF1, GCM1, ZDHHC13, PCSK1, IDI2-AS1, NKAIN1, ZCWPW1, TBX10, ADAM5, AAR2, AOPEP, ZFAND6, DMXL1, ALDOA, SIM1, AGFG1,
GC, CDIPT, WRN, SLC27A6, KCNQ4, DBH, RNF38, NT5C2, APBA1, EGR2, SCGB1D2, AFP, THNSL1, ADAMTS2, ATP4B, C1S, DMD, PHC3, SLC35E2A, PLK2, EPAS1, CARD8, MAP2, GASK1B, GPR65,
HSD17B6, IL13RA2, CD3D, ITIH2, BHMT2, ZNF180, DPEP1, KLRK1, THSD7A, ETFDH, DPYSL4, RGS1, FLG, NEFM, MFF, ABCA8, ELMO2, TFEC, PMP2, TEX12, DGKG, SAGE1, GAL3ST4, JUN, TUBB7P,
SMAD5, GPR45, SEPTIN4, TANK, VNN3P, GAS2, MSR1, ADAM10, RECQL, GAL3ST1, DUSP1, DHX29, EPHA5, HSPA6, FLVCR2, KRT33A, EMC7, ATP6V1H, ALDH1B1, LRRC31, POLR1G, ATP6V1B2, GNG12, TRANK1, TTI1
